vitreous humour
Mus musculus, Alliance of Genome Resources curated wild-type expression

Identifier: EMAPA:17837
Parent terms: is a ocular refractive media; part of hyaloid cavity; part of vitreous chamber
Aspect: anatomical structure

Genes expressed here (17):
- Adgre1 (adhesion G protein-coupled receptor E1): (TS22, immunohistochemistry) PMID:11784073; (TS23, immunohistochemistry) PMID:11784073
- Amelx (amelogenin, X-linked): (TS22, immunohistochemistry) PMID:19097165
- Cdkn2a (cyclin dependent kinase inhibitor 2A): (TS21, knock-in reporter) PMID:19465598; (TS21, immunohistochemistry) PMID:19465598; 2 more
- Col2a1 (collagen, type II, alpha 1): (TS24, RNA in situ) PMID:9112989; (TS26, RNA in situ) PMID:9112989; 1 more
- Fbn1 (fibrillin 1): (TS28, immunohistochemistry) PMID:30201140
- Fbn2 (fibrillin 2): (TS28, immunohistochemistry) PMID:30201140
- Gpsm2 (G-protein signalling modulator 2 (AGS3-like, C. elegans)): (TS28, immunohistochemistry) PMID:19122831
- Itga4 (integrin alpha 4): (TS23, immunohistochemistry) PMID:12837626
- Itgb1 (integrin beta 1 (fibronectin receptor beta)): (TS23, immunohistochemistry) PMID:12837626
- Lama1 (laminin, alpha 1): (TS27, RNA in situ) PMID:1725162; (TS23, RNA in situ) PMID:1725162
- Lamb1 (laminin B1): (TS27, RNA in situ) PMID:1725162; (TS26, RNA in situ) PMID:1725162; 1 more
- Lamc1 (laminin, gamma 1): (TS27, RNA in situ) PMID:1725162
- Nid1 (nidogen 1): (TS27, RNA in situ) PMID:1725162; (TS26, immunohistochemistry) PMID:1725162; 3 more
- Palmd (palmdelphin): (TS21, RNA in situ) PMID:16765103
- Pdgfrb (platelet derived growth factor receptor, beta polypeptide): (TS21, immunohistochemistry) PMID:23665474; (TS21, RT-PCR) PMID:23665474
- Tubb3 (tubulin, beta 3 class III): (TS23, immunohistochemistry) PMID:12837626
- Vhl (von Hippel-Lindau tumor suppressor): (TS24, RNA in situ) PMID:8521303
